Organism: Homo sapiens
Source: TargetScanHuman 8.0
Method: default predictions from seed matches in 3' UTRs; a lower score predicts stronger repression

Cumulative weighted context++ score -0.4 or lower (12):
- ANO4 (anoctamin 4)
- CCNYL1 (cyclin Y like 1)
- CROT (carnitine O-octanoyltransferase)
- CSMD1 (CUB and Sushi multiple domains 1)
- EN2 (engrailed homeobox 2)
- HMGA2 (high mobility group AT-hook 2)
- NPC1 (NPC intracellular cholesterol transporter 1)
- RCAN1 (regulator of calcineurin 1)
- SIRT6 (sirtuin 6)
- SLC25A25 (solute carrier family 25 member 25)
- UBE2V2 (ubiquitin conjugating enzyme E2 V2)
- YWHAH (tyrosine 3-monooxygenase/tryptophan 5-monooxygenase activation protein eta)

Score from -0.4 to -0.2 (59):
- ABCA1 (ATP binding cassette subfamily A member 1)
- ABHD2 (abhydrolase domain containing 2, acylglycerol lipase)
- AL354993.1
- ANKAR (ankyrin and armadillo repeat containing)
- ANKRD44 (ankyrin repeat domain 44)
- ANO8 (anoctamin 8)
- APPBP2 (amyloid beta precursor protein binding protein 2)
- BACH1 (BTB domain and CNC homolog 1)
- BEND6 (BEN domain containing 6)
- BRD10 (bromodomain containing 10)
- CDK6 (cyclin dependent kinase 6)
- CPSF2 (cleavage and polyadenylation specific factor 2)
- CPT1A (carnitine palmitoyltransferase 1A)
- CRTAM (cytotoxic and regulatory T cell molecule)
- DCUN1D5 (defective in cullin neddylation 1 domain containing 5)
- DDX5 (DEAD-box helicase 5)
- DEPTOR (DEP domain containing MTOR interacting protein)
- EBAG9 (estrogen receptor binding site associated antigen 9)
- EEF1A1 (eukaryotic translation elongation factor 1 alpha 1)
- EGFLAM (EGF like, fibronectin type III and laminin G domains)
- EIF5A2 (eukaryotic translation initiation factor 5A2)
- ESCO1 (establishment of sister chromatid cohesion N-acetyltransferase 1)
- FAM222B (family with sequence similarity 222 member B)
- GAS1 (growth arrest specific 1)
- GLCCI1 (glucocorticoid induced 1)
- GPR88 (G protein-coupled receptor 88)
- GRIK2 (glutamate ionotropic receptor kainate type subunit 2)
- HADHB (hydroxyacyl-CoA dehydrogenase trifunctional multienzyme complex subunit beta)
- ITGBL1 (integrin subunit beta like 1)
- KIAA0087 (KIAA0087 lncRNA)
- LDHA (lactate dehydrogenase A)
- MAP3K7 (mitogen-activated protein kinase kinase kinase 7)
- MAPK8 (mitogen-activated protein kinase 8)
- MCFD2 (multiple coagulation factor deficiency 2, ER cargo receptor complex subunit)
- MMP16 (matrix metallopeptidase 16)
- NRXN1 (neurexin 1)
- NSF (N-ethylmaleimide sensitive factor, vesicle fusing ATPase)
- PIM1 (Pim-1 proto-oncogene, serine/threonine kinase)
- PIM3 (Pim-3 proto-oncogene, serine/threonine kinase)
- PLN (phospholamban)
- RAP2A (RAP2A, member of RAS oncogene family)
- RGMA (repulsive guidance molecule BMP co-receptor a)
- RNF128 (ring finger protein 128)
- RORA (RAR related orphan receptor A)
- RP11-113D6.10
- SALL1 (spalt like transcription factor 1)
- SELENOT (selenoprotein T)
- SLC17A6 (solute carrier family 17 member 6)
- SNAI2 (snail family transcriptional repressor 2)
- SPAST (spastin)
- SREK1 (splicing regulatory glutamic acid and lysine rich protein 1)
- TM9SF3 (transmembrane 9 superfamily member 3)
- TMEM59 (transmembrane protein 59)
- TMEM86A (transmembrane protein 86A)
- TTC28 (tetratricopeptide repeat domain 28)
- UNC79 (unc-79 subunit of NALCN channel complex)
- ZC3H12C (zinc finger CCCH-type containing 12C)
- ZNF281 (zinc finger protein 281)
- ZNF804B (zinc finger protein 804B)

Score weaker than -0.2, or not scored (473):
PCDHAC2, GRM8, NCOA7, ASXL2, MYT1L, CDYL2, HS3ST4, RND2, MDGA2, PTBP3, SLC24A4, NFYB, TSC22D2, ZNF207, MRPL49, TRPC4, PHF12, IMPA2, RORB, SESTD1, LRRC4, CSRNP3, VCAN, HYCC2, TENT5C,
ENC1, HMGCR, LDLRAD4, RNF180, ABR, TNS4, SCN1A, SKP1, CPEB4, TULP4, PJA2, SHISA7, BACH2, FAM120A, SLC30A4, SUV39H1, TMEM65, KMT2D, PSMG1, TSPAN9, SBNO1, FOXP1, EVI5, RECK, CRK,
HSPA8, TMEM260, FST, PPTC7, NOMO2, UNCX, CALN1, SHANK2, TTBK2, MRS2, KHDC4, KCNJ1, FHIP1A, NDNF, MT1A, MEIS1, NEUROG2, DCAF8, NOMO1, ALX4, PAPOLA, NTN1, SGCD, GABRB2, TRPM3,
ONECUT3, RFX7, PNMA2, SEMA7A, ESRRG, TMED5, TBX15, SNTB2, ERBIN, RPGRIP1L, EBF1, DDX3X, SEMA3A, RASEF, PCDHAC1, ALKBH1, PURB, PTGFRN, FTO, NDUFB9, CERK, CDK16, AHCYL1, ST8SIA3, CCDC85A,
SEPTIN7, USP46, ATXN7L1, MLLT3, SRGAP1, RGS17, GPR135, ANK3, DACH1, SOCS5, USP6, PDE3B, KCNJ13, PCDHA7, CNTN4, NAA15, DKK1, HNRNPA2B1, HUNK, STYX, MEIS2, TMED7, RMND5A, TSHZ1, UBN2,
CAMK4, MDM4, HIPK1, SETD7, CLPX, HNRNPA3, SMARCA5, BMP3, ZNF24, C2orf69, METTL9, KMT2E, LRATD1, CRACDL, PDIK1L, PACSIN1, ZBTB46, TBC1D12, PCDHA8, EHD4, CAMK2G, PRICKLE2, GABRA4, ADGRB3, PDE3A,
LY75-CD302, SMG1, PIK3R3, NAALADL2, PCNX1, SETD9, ZNF324, TOGARAM1, PCDHA12, SLC12A5, TRIM6, SPPL3, PCDH10, SPIN1, NPAT, CD302, PIAS4, NFIA, CSNK1D, HAS3, AKAP12, PLEKHA8, CNNM1, ABCB11, MTF1,
ZMIZ1, RASSF8, RUNX1T1, SLC6A5, HAS2, MACROD2, STAU2, SYT11, GIGYF1, GALNT10, PDPN, ZNF496, YTHDF3, RAB41, ROBO2, AXL, DNAJB5, RAB30, PCDHA13, WDR47, TCF4, DNAJC15, TFDP2, MBOAT2, CTTNBP2,
ADCYAP1, HMX3, SATB2, EPHA8, STT3B, ONECUT2, CREBBP, SYDE2, CAMK2N1, GRIN3A, SIM2, SEL1L3, REEP3, SMAD7, NFIX, MSRB3, RP11-315D16.2, NAA30, RNF19B, ATP8A1, LINGO1, MAPK6, ST3GAL2, SCN10A, PALM2AKAP2,
PLEKHA3, BAG2, KIF1B, PDE8A, ZFPM2, ADGB, NR4A2, TRAF3, FAM81A, EPC2, DUSP6, CTDSPL2, SCN8A, CPEB3, EIF2S2, ATP8B1, NUTF2, HCN1, MINAR1, TET2, ZNF385B, PFN2, TNRC6C, CASC3, UBR5,
PCDH7, DLGAP2, PCDHA6, SH2B3, CDR2L, GPR37, BTBD2, TES, QKI, ADAMTS3, GDNF, SLITRK3, WNT10B, DGKH, STS, ZFHX4, PPL, LINC03042, SLU7, TPM3, TARDBP, UNK, DSC3, THAP1, RFX3,
PCDHA3, TBCEL, KLHL15, PLD5, PDGFRA, LUC7L3, STRN, PCDHA9, TBC1D15, TERF2, BLOC1S5, KPNA3, PPP1R9A, NLGN1, OXSR1, AP5M1, CAPZB, MLXIP, AGMAT, FGF12, KPNA4, ROCK1, MAP4K4, SAMD4A, CDH6,
TMEM200B, KCNS2, IRS2, SREBF1, RIMS2, LAMC1, RBM33, RIMBP2, CELF2, HOXD10, ADD1, ATP1B1, COLCA1, LHX6, NHLH2, PDZD8, NOVA1, LIN28A, CREBZF, ABI2, PSME3, SYNCRIP, KCNK1, RIC1, KCNK15,
DPP10, ABHD13, NUFIP2, DST, NRIP1, CPEB2, CCNY, POFUT2, XBP1, PCDHA10, ALPK3, PCDHA5, SAMD8, GDI2, ZDHHC3, PLEKHM3, LRRC4C, RLIM, KIAA1549L, BRWD3, MYPN, CDC42BPA, DDX46, SLC16A7, DAB2IP,
CACNA1D, TWIST1, SKI, HMGN1, AC007405.2, WDFY3, MRPS25, MORF4L1, SLC35E1, REEP1, FGF14, GRID2, GHR, HIPK2, ARID5B, FRS2, DCUN1D1, TTLL7, NCKAP1, NAV3, ST3GAL6, GSE1, CADM2, PLPPR4, ADO,
EPHA4, AFF3, HOXC13, KLF7, LARP4B, FYN, TFCP2L1, CCDC144A, SEC24C, S1PR1, CS, PCDHA11, PDE4D, KCTD1, ST18, SCIN, ARK2N, ADRA2A, ZCCHC14, CEND1, USP32, ISOC2, ZFP36L1, ADD3, PPP6C,
NCOA2, SHISA5, TSHZ2, CACNA1C, EDNRB, SH3KBP1, RERG, SNX9, KCND3, ABCB5, ZSWIM6, CHD1, PCDH18, ARK2C, UNC5D, STXBP5, TRAM2, PDE7A, DENND5B, GBX2, TIMM9, PRKAA1, NCOA1, TANC2, PANK3,
PCDHA2, DESI1, KCNC3, GPCPD1, PCDHA4, BCL11B, NAP1L4, PIP4K2C, RNF115, PAPOLG, MAP3K1, BTBD3, UBA2, NCOA3, SIK1, ERC1, RASA1, PDPK1, SDC3, SYT14, MTHFD2, CACNA1E, AC012215.1, PCDHA1, CNOT2,
MAP3K3, CDK8, STRBP, KAT6B, CYB5R4, CHN2, NIPAL4, HECW1, MTDH, FBXO34, VCL, CALML4, KCTD16, PAQR3, IQSEC2, SNRK, CREBRF, TRPS1, DCP1A, SGIP1, RBPMS2, CLGN, CTBP2

microRNA family: miR-33-5p (seed UGCAUUG)
Members: hsa-miR-33a-5p GUGCAUUGUAGUUGCAUUGCA; hsa-miR-33b-5p GUGCAUUGCUGUUGCAUUGC
